B cell development (M9)
Homo sapiens, Blood transcription modules (Li and others, 2014)

Genes (11):
CBFA2T3, CCR7, CEBPE, HHEX, LIF, LTA, LYN, SPI1, TLR4, TNF, TNFSF13
